Iron sulfur cluster biogenesis
Homo sapiens, Harmonizome dataset WikiPathways Pathways 2024

Link: https://www.wikipathways.org/pathways/WP5152.html
Set type: pathway
Association: protein-pathway associations from curated pathways
Measurement: association by literature curation

Genes (15):
- ABCB7 (ATP binding cassette subfamily B member 7)
- CIAO2B (cytosolic iron-sulfur assembly component 2B)
- FDX1 (ferredoxin 1)
- FDXR (ferredoxin reductase)
- FXN (frataxin)
- GLRX5 (glutaredoxin 5)
- HSCB (HscB mitochondrial iron-sulfur cluster cochaperone)
- HSPA9 (heat shock protein family A (Hsp70) member 9)
- ISCU (iron-sulfur cluster assembly enzyme)
- LYRM4 (LYR motif containing 4)
- NARF (nuclear prelamin A recognition factor)
- NFS1 (NFS1 cysteine desulfurase)
- NFU1 (NFU1 iron-sulfur cluster scaffold)
- NUBP1 (NUBP iron-sulfur cluster assembly factor 1, cytosolic)
- NUBP2 (NUBP iron-sulfur cluster assembly factor 2, cytosolic)
